Relations of Homo sapiens PROK1 in MSigDB transcription factor motif sets, through Pathway Commons

PROK1 has its expression controlled by STAT5A; STAT5B.